KLHL7-DT
Homo sapiens, Enrichr library lncHUB lncRNA Co-Expression

Set type: genes whose expression correlates most with the named gene across public RNA-seq samples
Resource: https://amp.pharm.mssm.edu/lnchub/

Genes (100):
- ANKUB1 (ankyrin repeat and ubiquitin domain containing 1)
- ASB3 (ankyrin repeat and SOCS box containing 3)
- ATP6V1E2 (ATPase H+ transporting V1 subunit E2)
- BAALC (BAALC binder of MAP3K1 and KLF4)
- C10orf90 (chromosome 10 open reading frame 90)
- C12orf76 (chromosome 12 open reading frame 76)
- C1GALT1C1L (C1GALT1 specific chaperone 1 like)
- C5orf22 (chromosome 5 open reading frame 22)
- C7orf25 (chromosome 7 open reading frame 25)
- CBX3 (chromobox 3)
- CCDC121 (coiled-coil domain containing 121)
- CDK2AP1 (cyclin dependent kinase 2 associated protein 1)
- CDKL3 (cyclin dependent kinase like 3)
- CENPQ (centromere protein Q)
- CEP41 (centrosomal protein 41)
- CFAP418 (cilia and flagella associated protein 418)
- CIAO1 (cytosolic iron-sulfur assembly component 1)
- COA1 (cytochrome c oxidase assembly factor 1)
- COA5 (cytochrome c oxidase assembly factor 5)
- COPS8 (COP9 signalosome subunit 8)
- DNAJC18 (DnaJ heat shock protein family (Hsp40) member C18)
- DUS4L (dihydrouridine synthase 4 like)
- E2F6 (E2F transcription factor 6)
- EFR3B (EFR3 homolog B)
- ENOPH1 (enolase-phosphatase 1)
- FAM161A (FAM161 centrosomal protein A)
- FAM220A (family with sequence similarity 220 member A)
- FMN2 (formin 2)
- GAREM2 (GRB2 associated regulator of MAPK1 subtype 2)
- GNA12 (G protein subunit alpha 12)
- GPATCH11 (G-patch domain containing 11)
- GPM6B (glycoprotein M6B)
- GPR19 (G protein-coupled receptor 19)
- GZF1 (GDNF inducible zinc finger protein 1)
- H2AZ2 (H2A.Z variant histone 2)
- IGSF11 (immunoglobulin superfamily member 11)
- IQCJ-SCHIP1 (IQCJ-SCHIP1 readthrough)
- KDM4D (lysine demethylase 4D)
- KLHL7 (kelch like family member 7)
- LSM5 (LSM5 homolog, U6 small nuclear RNA and mRNA degradation associated)
- LUZP6 (leucine zipper protein 6)
- MALSU1 (mitochondrial assembly of ribosomal large subunit 1)
- MAPDA (N6-Methyl-AMP deaminase)
- METTL2B (methyltransferase 2B, tRNA N3-cytidine)
- METTL6 (methyltransferase 6, tRNA N3-cytidine)
- MFF (mitochondrial fission factor)
- MSANTD4 (Myb/SANT DNA binding domain containing 4 with coiled-coils)
- MTPN (myotrophin)
- MYEF2 (myelin expression factor 2)
- NIM1K (NIM1 serine/threonine protein kinase)
- NSL1 (NSL1 component of MIS12 kinetochore complex)
- NUP42 (nucleoporin 42)
- OSGEPL1 (O-sialoglycoprotein endopeptidase like 1)
- P2RX7 (purinergic receptor P2X 7)
- PACC1 (proton activated chloride channel 1)
- PDE6D (phosphodiesterase 6D)
- PEX12 (peroxisomal biogenesis factor 12)
- PFKM (phosphofructokinase, muscle)
- PFN2 (profilin 2)
- PHLPP1 (PH domain and leucine rich repeat protein phosphatase 1)
- PMS2 (PMS1 homolog 2, mismatch repair system component)
- POLR3F (RNA polymerase III subunit F)
- POT1 (protection of telomeres 1)
- PRMT3 (protein arginine methyltransferase 3)
- PRTFDC1 (phosphoribosyl transferase domain containing 1)
- RAB41 (RAB41, member RAS oncogene family)
- RFTN2 (raftlin family member 2)
- RHEB (Ras homolog, mTORC1 binding)
- RNF216 (ring finger protein 216)
- S100B (S100 calcium binding protein B)
- SAMTOR (S-adenosylmethionine sensor upstream of mTORC1)
- SCHIP1 (schwannomin interacting protein 1)
- SCRN1 (secernin 1)
- SEPTIN3 (septin 3)
- SEPTIN7 (septin 7)
- SLC35B4 (solute carrier family 35 member B4)
- SRPK2 (SRSF protein kinase 2)
- STARD3NL (STARD3 N-terminal like)
- TATDN3 (TatD DNase domain containing 3)
- TIGD4 (tigger transposable element derived 4)
- TOMM7 (translocase of outer mitochondrial membrane 7)
- TRMT61B (tRNA methyltransferase 61B)
- TSC22D4 (TSC22 domain family member 4)
- TTYH2 (tweety family member 2)
- TYRO3 (TYRO3 protein tyrosine kinase)
- UBE2D4 (ubiquitin conjugating enzyme E2 D4)
- VMA21 (vacuolar ATPase assembly factor VMA21)
- VPS41 (VPS41 subunit of HOPS complex)
- WDCP (WD repeat and coiled coil containing)
- ZBED8 (zinc finger BED-type containing 8)
- ZBED8L (ZBED8 like)
- ZCCHC17 (zinc finger CCHC-type containing 17)
- ZDHHC4 (zDHHC palmitoyltransferase 4)
- ZKSCAN5 (zinc finger with KRAB and SCAN domains 5)
- ZNF2 (zinc finger protein 2)
- ZNF280B (zinc finger protein 280B)
- ZNF501 (zinc finger protein 501)
- ZNF843 (zinc finger protein 843)
- ZNF853 (zinc finger protein 853)
- ZSCAN21 (zinc finger and SCAN domain containing 21)
